Organism: Mus musculus
Source: Gene Ontology annotations
Aspect: biological process
Evidence codes: IMP mutant phenotype

Genes annotated directly (2):
- Slc30a10 (solute carrier family 30, member 10): involved in, IMP PMID:28461334
- Slc39a14 (solute carrier family 39 (zinc transporter), member 14): involved in, IMP PMID:28536273; IMP PMID:31028174

Further genes annotated to more specific terms (4):
Atp2c1, Slc11a1, Slc11a2, Slc39a8

GO term: manganese ion homeostasis
Any process involved in the maintenance of an internal steady state of manganese ions within an organism or cell.
Identifier: GO:0055071
Parent terms: is a monoatomic cation homeostasis; is a inorganic ion homeostasis
Child terms with annotated genes: intracellular manganese ion homeostasis (5)
